Organism: Homo sapiens
Source: Harmonizome dataset GeneRIF Biological Term Annotations
Set type: biological term
Association: gene-biological term associations from literature-supported statements describing functions of genes
Measurement: association by literature curation

Genes (68):
AHSG, ANOS1, BMP2, BMP4, BMPER, BRAF, CASP9, CHUK, COL11A2, COL2A1, CXCL12, DLL1, DSTYK, ECSCR, EGF, EGFR, FABP4, FGF1, FGF10, FGF19, FGF2, FGF20, FGF21, FGF23, FGF3,
FGF4, FGF6, FGF7, FGF8, FGF9, FGFBP1, FGFBP3, FGFR1, FGFR2, FGFR3, FGFR4, FRS2, IGF1, IL17RD, IL6, IRF6, JAG1, KDR, KL, KLB, MAGEA1, MAPK1, NANOG, NODAL, NUDT6,
PARK7, PDGFA, PDGFRA, PDX1, PROK1, PROM1, PTEN, PTK2, RET, RUNX2, SCG2, SOSTDC1, SPRY2, TGFB1, TP63, UQCC1, VEGFA, WNT3A

Set: fgf
